Disease: cataract 31 multiple types
Species: Caenorhabditis elegans
Database: Alliance of Genome Resources disease annotations
Description: A cataract that has material basis in heterozygous mutation in the CHMP4B gene on chromosome 20q11.
Identifier: DOID:0110265
Synonyms: CHMP4B-RELATED DISORDER; CPP3; CTPP3; CTRCT31; posterior polar cataract 3
Parent terms: is a autosomal dominant disease; is a cataract
Evidence codes: IEA electronic annotation

Associated genes (1):
- vps-32.1 (Charged multivesicular body protein 4b): implicated via orthology, IEA based on CHMP4B (Hsa)
